Organism: Schizosaccharomyces pombe
Source: PomBase single-locus phenotype annotations

Genes whose perturbation gives this phenotype (5):
- cdc20 (DNA polymerase epsilon catalytic subunit Cdc20): cdc20-P7 (unknown, Not assayed or wild type, microscopy) PMID:23267073
- cnp1 (centromere-specific histone H3 CENP-A): cnp1+ (wild_type, Overexpression, Co-immunoprecipitation experiment) PMID:17677001
- cut8 (nuclear proteasome tethering factor Cut8): cut8delta (deletion, Chromatin immunoprecipitation experiment) PMID:24710126
- pmt3 (small ubiquitin-like modifier pmt3): pmt3-KallR (amino_acid_mutation, Not assayed or wild type, Chromatin immunoprecipitation experiment) PMID:41330900
- rpt3 (proteasome regulatory subunit Rpt3): rpt3-1 (partial_amino_acid_deletion, Not assayed or wild type, Chromatin immunoprecipitation experiment) PMID:24710126

Phenotype: increased spatial extent of CENP-A containing chromatin assembly
A cellular process phenotype observed in the vegetative growth phase of the life cycle in which chromatin containing the histone H3 variant CenH3 (also called CENP-A; Cnp1 in S. pombe) are assembled over a larger portion of the centromeric region of the chromosome than normal. CENP-A-containing nucleosomes are normally assembled into chromatin at the centromeres, encompassing the central core and centromeric inner repeat regions.
Identifier: FYPO:0003410
Synonyms: increased spatial extent of CENP-A containing nucleosome assembly at centromere; increased spatial extent of CENP-A containing nucleosome assembly during vegetative growth; increased spatial extent of centromere-specific histone exchange; increased spatial extent of centromere-specific nucleosome assembly; increased spatial extent of centromeric DNA replication-independent nucleosome assembly; increased spatial extent of DNA replication-independent nucleosome assembly at centromere
Parent terms: is a abnormal CENP-A containing chromatin assembly
